Organism: Homo sapiens
Source: GenCC gene-disease validity submissions

Genes (1):
- AIMP2 (aminoacyl tRNA synthetase complex interacting multifunctional protein 2): definitive (autosomal recessive, ClinGen) PMID:12060739 PMID:26795593; definitive (autosomal recessive, Illumina) PMID:26795593 PMID:29022589; strong (autosomal recessive, Labcorp Genetics (formerly Invitae)) PMID:26795593 PMID:29215095; limited (autosomal recessive, PanelApp Australia) PMID:29215095

Disease: leukodystrophy, hypomyelinating, 17
Identifier: MONDO:0054817
